Organism: Canis lupus familiaris
Source: Gene Ontology annotations
Aspect: cellular component
Evidence codes: IEA electronic annotation

Genes annotated directly (1):
- GRM1 (glutamate metabotropic receptor 1): part of, IEA

GO term: G protein-coupled receptor homodimeric complex
A protein complex that contains two G protein-coupled receptors (GPCRs) of the same subtype. Formation of a GPCR homodimer may be important for the transport of newly formed receptors to the cell surface, and the function of the receptor.
Identifier: GO:0038038
Synonyms: G-protein coupled receptor homodimer; G-protein coupled receptor homodimeric complex; GPCR homodimer
Parent terms: is a G protein-coupled receptor dimeric complex
